# rRNA (adenine-N6-)-methyltransferase activity

Organism: Xenopus tropicalis
Source: Gene Ontology annotations
Aspect: molecular function
Evidence codes: IBA biological aspect of ancestor; IEA electronic annotation; ISS sequence or structural similarity

Catalysis of the reaction: adenosine in rRNA + S-adenosyl-L-methionine = H+ + N(6)-methyladenosine in rRNA + S-adenosyl-L-homocysteine.

Genes annotated directly (2):
- mettl5 (methyltransferase 5, N6-adenosine): enables, IBA
- zcchc4 (zinc finger CCHC-type containing 4): enables, IEA; ISS; IBA

Identifier: GO:0008988
Parent terms: is a N-methyltransferase activity; is a rRNA (adenine) methyltransferase activity
